ZNF329 (zinc finger protein 329)
Homo sapiens, ChEA3 tissue library, fibroblast

Content: genes co-expressed with the factor in samples of this tissue

Co-expressed genes (300):
ZBTB37, ZNF844, SLC4A8, FRRS1L, MGA, SRGAP3, HAPSTR1, ZC3H6, ZNF8, ZNF445, ZFP14, SBF2, MGAT4C, MYT1L, RGPD5, RUFY3, NRSN1, NOS1, ZNF506, MYO9A, ZNF382, TBC1D8B, GPR157, ZNF562, KPNA5,
RP11-307A17.2, RPS6KA5, TAOK1, BIRC6, MIPOL1, FTO, ZNF776, ZNF556, DCX, SYP, TMEM45A, DST, EYS, NEDD4, INPP5B, AGO3, REXO1L1P, MCF2L2, IRGQ, LRIG2, C5AR2, PCDHA4, HERC1, ZNF587, ASTN2,
DGKB, VAV3, CA5A, CCDC125, DACT3, NOPCHAP1, NEK4, SPN, TSLIG3C, CLASP2, PRRG4, ANKRD30B, ZNF623, ZNF274, TNFRSF9, ZNF91, OTUD7B, ZNF264, CCDC144BP, FRK, CEP85L, KCNB1, GIGYF2, SCAND2P, AEN,
CIITA, MATR3, MRPS17P1, GPRIN3, PGM5P2, DNAH7, ZNF793, TTBK1, DPYSL5, ZNF500, ZNF383, CFAP107, KIF5C, FOXK1, IKZF3, LINC02210, FAM221A, MYLK3, RRAGD, ANKRD36BP2, AC012078.2, UNC80, SLC28A2, BLOC1S6, ADGRD2,
TTC7B, METTL2B, NOL9, SLFN12L, MBD5, APC, MORC4, SYT13, TNRC6B, ZNF785, USP49, DCLK1, HELB, SLC24A4, DPY19L2P2, TMEM266, VENTX, MTO1, FBXW7, NUGGC, MAPKAPK5, SACK1F, KIAA1328, SPG11, L2HGDH,
C2orf81, HERC2P5, TAF8, HINFP, CNTN1, KLRD1, HERC2P8, DUSP26, FAM228B, KRTAP5-2, SYNE1, ZNF681, DNAL1, CCDC142, RBM15, SLC60A2, RP11-231P20.6, UBR5, ATCAY, PNOC, LAIR1, KMT2C, PSPN, RIMBP2, ZC3H11D,
ACOT11, ZNF835, ZNF788P, KIDINS220, HSPA4L, CRY2, PPP1R37, SCD5, NCAM1, HDAC9, SLCO1A2, SPIB, ATP10B, TCF23, KIAA0513, PCDHAC1, DNAAF1, MAPT, CTCFL, CTD-2369P2.10, ROCK1P1, C4BPB, KIF1B, SPINK9, ADAMTSL3,
PAK3, TRIM73, ADGRF1, R3HDM2P1, AL354828.1, NBEA, KIR3DX1, RPL7L1, RALGAPA1, RBSN, NOX5, GK5, ZNF850, FAM227A, IGF1, INTU, AL023806.1, KIF6, PEX26, GOLGA8R, CACNB4, CCL28, ATP9B, DLX1, CHD8,
FSIP2, GNRHR2, RP11-153M7.3, FAM241A, PLEKHA5, WDPCP, RLF, RNF157, PLCG2, NGRN, IYD, GGT6, WNT9B, GPR137C, BAGE2, AKAP9, TMEM212, WDFY3, TET2, PLEKHH3, SLC8A3, DAND5, TMEM182, HAMP, SLC29A4,
ATG14, FAT3, RP13-198D9.4, RP11-551L14.4, ZNF778, REV3L, SCAMP5, C15orf40, KMT2A, ZNF519, BCL2L1, IGSF6, DYRK1A, POU2AF1, AVL9, FBXO21, ZNF814, RPAP2, GRM5, MAST1, CAND1, ZNF90P3, ZNF317, FGF13, STAC2,
RGPD8, DDX6, PARP15, PRR19, GOSR1, ABCA13, PPEF2, RP11-10O17.1, RANBP2, NTRK3, TTYH1, MAP3K10, SLC14A2, NCAM2, RLIM, CCDC24, MDM4, PHC3, RNFT2, DDX25, CSRNP3, TMEM120B, CRCP, STARD9, SLC7A14,
CEP350, PKD1L2, SNAP25, KDM5B, STARD8, ST3GAL2, ERCC4, CATSPERG, B4GALNT2, VPS13C, ARHGEF12, ATRNL1, LRCH3, YWHAQP5, CASP10, CAMK4, CORO7, HLA-DQA1, BDP1, PTPN4, HEMK1, INSYN1, EFCAB12, TCAF2, ATP6V0A2
